# ZIC1 (Zic family zinc finger 1)

Organism: Homo sapiens
Source: ChEA3 tissue library, lung
Content: genes co-expressed with the factor in samples of this tissue

Co-expressed genes (300):
EPO, MTND5P28, ZIC4, RP5-964H19.2, IRGC, RPL6P21, GOLGA2P6, OR4K5, DMRTB1, KLF8P1, SLC25A5P9, PAX2, DUTP4, CBX1P5, RP11-51E20.1, AC115115.4, IGKV3OR22-2, MEP1AP4, AC110754.3, CST8, RP1-131F15.2, KYNUP3, RP11-558F24.2, FAM197Y9, RP11-959F10.5,
SERPINE3, SLC29A4P1, RPL29P2, ACTG1P16, AC140725.8, LMX1A, BOD1L2, AC006987.6, CENPUP2, TECTB, ZNF705D, RPL23AP22, RP11-527L4.9, LCE1B, RPS6P21, POU5F1P5, SLC14A1, TDRD5, OXGR1, CH507-42P11.1, REXO1L6P, AF165138.7, AC092638.2, OR7E156P, OTX1,
PRR27, RP11-276H19.4, HOXC12, SOX10, GAN, LRRC63, PPP1R1B, SPTSSB, CLPSL1, GOLGA8S, PRLR, FAM181B, NPY1R, RP11-638L3.4, GJA1P1, IPO8P1, EPHB3, CLDN10, CHRNA4, PRELID3BP4, CRB1, FOXC1, AC007040.11, SOX8, AC013470.8,
CACNG3, NRBF2P4, GALNT13, ERLIN2, GRID2, CCDC121, RBMY2FP, C6orf141, AICDA, ROPN1, UBE3D, AC002310.17, KLF15, GLP1R, SRRM3, PRR9, NDRG2, ANKRD20A7P, TTYH1, CSPG5, PPP1R1A, AQP5, ROPN1B, GARNL3, FDCSP,
GRHL1, PROSER3, DTNB, SPRR2E, ADAM20P1, OR8B5P, HOXC13, CREB3L4, ZNF285, KRTAP21-1, TFAP2C, ARK2C, S100A1, KRT33A, RP5-928E24.4, LCNL1, VTCN1, RP11-329N22.2, GABRR1, HOXC11, ADAMTS18, CALML5, LMOD2, CHRM3, RP11-666A20.3,
ABHD17AP6, MAFA, FAM3D, GLYR1, GDF7, ADPRHL1, CES5AP1, AC004019.10, RBP7, ADCYAP1R1, IBA57, SFRP1, FAM110D, BNIP3P33, NTNG2, CFHR3, BARX2, BCL11A, FANCD2, GRIA4, RIPPLY3, ELAPOR1, OR7E148P, PADI2, TBR1,
PHB1P4, SKIDA1, HS3ST3B1, ASTN1, ENTPD8, KCNN4, PGAM1P11, POM121L9P, RASA4B, BEND7, KCNS1, ELF5, CYP3A4, OR7E140P, IFNL3P1, SHC1P2, ZNF492, AKR1C8, SCLY, SLC12A2, MELTF, CRIPT, STAR, SALL4, ZNF688,
CD24, CICP27, KCNK10, GAD2, RUNDC3B, DZIP1, SELENOV, PCBD2, TLX1, ATL2, DPF1, RP11-722G7.1, SPMIP5, CRISPLD1, UCN3, SSX5, SLITRK3, SLITRK2, ASGR1, TRMT9B, SLC5A8, NOVA1, LMO4, BASP1P1, RP1-296G17.3,
AFMID, MOBP, ZNF284, RP11-12A20.7, ADRB1, ERBB3, SUMO2P17, PAK5, SPINK13, RP11-350E12.5, MEIOC, CNGA1, RND2, ZPLD1, FOXB1, AC002429.5, CTD-2062F14.2, ANKRD34A, RBBP8P1, RPS26P47, CELF5, IL17RC, VSIG10L, NPM2, IL17RD,
PPIAP19, SYT12, PABPC1L2B, MIR9-1HG, OR7E155P, NUTM2G, XYLB, UBN1, ALG14, FAM171A2, RP11-766F14.2, AC074141.3, OR2B8, RPS2P45, FIS1, PPIAL4G, SYCP3, CDH4, NDE1P2, DSC2, SLC5A5, RP11-123C21.2, EHF, AFF2, ALDH9A1,
KB-1980E6.2, PROM1, MAS1, RP11-350G24.2, RP11-5A19.5, CDHR2, OR7E149P, DSP, ATP8A2, PPM1L, FOXI2, NPY5R, AP1S3, SLC4A11, CCDC192, PSD4, OR7E110P, ZYG11A, CARMIL1, RP11-333E13.4, HAUS2, MSX1, CFAP251, GPT, UBTFL11,
TMPRSS11B, HOXC8, POU3F2, AJAP1, FOXD2, RGL2, AP000344.4, RPL37AP1, ALDH3B2, SLC15A1, RP11-252A24.2, GABRA4, NPFFR1, FAIM2, TEX2, RP11-640I15.2, CLSPN, OPRK1, WSCD2, STRN3, COL9A3, ZNF414, NT5DC3, PAIP1, MTMR12
